Organism: Homo sapiens
Source: miEAA, GO Annotations indirect mature

microRNAs (37):
- hsa-miR-1231
- hsa-miR-1299
- hsa-miR-1343-3p
- hsa-miR-186-5p
- hsa-miR-208a-3p
- hsa-miR-208b-3p
- hsa-miR-23a-5p
- hsa-miR-23b-5p
- hsa-miR-24-3p
- hsa-miR-27a-3p
- hsa-miR-27b-3p
- hsa-miR-3202
- hsa-miR-331-3p
- hsa-miR-339-5p
- hsa-miR-3689d
- hsa-miR-3928-5p
- hsa-miR-3929
- hsa-miR-4478
- hsa-miR-4533
- hsa-miR-485-5p
- hsa-miR-555
- hsa-miR-571
- hsa-miR-6128
- hsa-miR-6134
- hsa-miR-6515-5p
- hsa-miR-6758-5p
- hsa-miR-6776-5p
- hsa-miR-6783-3p
- hsa-miR-6796-3p
- hsa-miR-6806-3p
- hsa-miR-6851-5p
- hsa-miR-6856-5p
- hsa-miR-6861-5p
- hsa-miR-6881-5p
- hsa-miR-6884-5p
- hsa-miR-759
- hsa-miR-875-3p

microRNA set: positive regulation of free ubiquitin chain polymerization (GO:1904544)
